Organism: Homo sapiens
Source: MSigDB 2026.2.Hs, GO biological process

Members (7):
CR1, DDRGK1, IL10, IL2, JMJD1C, NFKBIZ, XBP1

Gene list: GOBP_PLASMA_CELL_DIFFERENTIATION
plasma cell differentiation
Exact source: GO:0002317
